# LINC00898

Organism: Homo sapiens
Source: Enrichr library lncHUB lncRNA Co-Expression
Set type: genes whose expression correlates most with the named gene across public RNA-seq samples
Resource: https://amp.pharm.mssm.edu/lnchub/

Genes (100):
EMC1, FXR1, TBCCD1, KDM3A, XPO1, GMPS, RIOK1, SLC2A1, NECTIN1, EIF4G1, MFN1, NCAPH, FOXK2, NUP50, CAD, BICD2, DVL3, STK35, SPAST, PCYT1A, VANGL2, LSG1, ABCA13, CDCA4, CBX2,
MAGEA9, TP63, FBXO45, RCC2, SEMA4F, FZD6, TMTC3, SENP2, DHX36, IGSF3, FANCE, RFC4, FSCN1, EXO1, FYTTD1, DDIAS, UBXN7, DSC3, ACTL6A, C12orf56, ATP1B3, WDCP, RNASEH1, RSRC1, SENP5,
KREMEN1, TOPBP1, WNT7B, ABCC5, ACAP2, ADAM17, LRP12, KRT5, XXYLT1, GTSE1, NCBP2, XRCC6, WDR53, MAGEA9B, MAGEA4, OPA1, TCF20, PKP1, OR6C70, PARD6G, SENP1, MAGEA11, ZNF639, YEATS2, RNF168,
PIGX, ZFP64, TIMELESS, MCM8, TET3, ADAM23, PLXNA1, PSMD2, MORC2, TICRR, CEP19, HMGXB4, GPC1, MGME1, KPNA4, NEMP1, CDC45, NUP155, DIP2B, FOXRED2, KIF23, TMEM185B, PEDS1, PAK2, MARK1
